# DNAJC2

Organism: Homo sapiens
Source: miEAA, miRTarBase mature

microRNAs (6):
hsa-miR-155-5p hsa-miR-16-5p hsa-miR-218-5p hsa-miR-26b-5p hsa-miR-30a-5p hsa-miR-375-3p
